Organism: Homo sapiens
Source: MSigDB 2026.2.Hs, GO biological process

Members (53):
ABAT, ACE2, ACTN3, ADRA1A, ADRA2B, ATP2A1, CACNA1C, CACNA1S, CACNA2D1, CACNA2D2, CACNA2D3, CACNA2D4, CACNB1, CACNB2, CACNB3, CACNB4, CACNG1, CHGA, CHRM3, CTTN, EDN1, EDN2, EDN3, ENO1, F2R,
GHRL, GHSR, GPER1, GSTO1, HSP90AA1, ITGA2, KCNQ1, KIT, MAP2K1, MIR1-1, MIR21, MYLK, MYOCD, NMU, NPPA, OXGR1, OXT, OXTR, PROK2, RGS2, SPHK1, SPX, SRF, TACR1, TACR2,
TACR3, TRPV4, UCN

Gene set: GOBP_POSITIVE_REGULATION_OF_MUSCLE_CONTRACTION
positive regulation of muscle contraction
Exact source: GO:0045933
